DisGeNET
Organism: Homo sapiens
Source: Enrichr
Each entry lists genes associated with a disease.

## Leukocyte Adhesion Deficiency, Type III
Genes: ITGB2, LAD1, NRXN2, DLD, ITGAL, RASGRP2, FERMT3

## Leukocyte-Adhesion Deficiency Syndrome
Genes: ITGB2, RAP1A, RABGEF1, SELE, TERF2IP, FUT4

## Leukocytoclastic vasculitis
Genes: FCGR2A, FCGR2B, CFI, VWF, CX3CR1, FCGR2C, CX3CL1

## Leukonychia
Genes: CAST, GJB2, KIF11, PEX6, PEX1, PLCD1, TRPS1

## Leydig cell hyperplasia
Genes: LHCGR, PARPBP, LINC01194, FSHB, SRY, INSL3

## Leydig cell tumor, benign
Genes: NR5A1, PDGFRB, CYP2B6, DDX4, IGF1, CYP19A1, SCARB1, TP53

## Lichen disease
Genes: SMAD2, SMAD4, IFNG, CD69, SMAD7

## Lichen planus follicularis
Genes: LOC105369230, PPARG, APOL2, TNFSF13B, HLA-DRB1, HTN1, RBM45

## Lichenification
Genes: CSTA, HLA-DRA, CD28, CTLA4, TNFRSF1B

## Limb dysmetria
Genes: PDGFRB, DAB1, KCNC3, SLC20A2, PDGFB, GBA2

## Limb joint contracture
Genes: KCNJ11, ABCC8, ARX, PDX1, INS, SEPSECS, GCK

## Limb-girdle muscular dystrophy type 2H
Genes: PRKN, UBE2S, MUL1, TNF, TRIM32, UBE2K, CBLL2, ASTN2

## Limited eye motility from Duane anomaly
Genes: CREBBP, SALL4, ARX, EP300, CHN1, PIEZO2

## Limited hip movement
Genes: COL2A1, COMP, NIPA1, GPC6, PTH1R

## Limited pronation/supination of forearm
Genes: HOXA11, IFITM5, COLEC11, COLEC10, MASP1, MECOM

## Lipid Metabolism, Inborn Errors
Genes: PRKAG3, SERAC1, CYP7B1, LIPC, ABCG5, DECR1

## Lipidemia retinalis
Genes: G6PC1, LPL, APOC2, LMF1, SLC37A4, GPIHBP1

## Liquid Tumor
Genes: CYLD, PIK3CB, PIK3CA, HMGB1, PIK3CD, TP53, PIK3CG

## Liver Abscess
Genes: NCF2, CYBB, CYBA, CYP3A4, NCF1, CNGB1, DECR1

## Lobulated tongue
Genes: RET, C2CD3, DDX59, KIAA0753, TCTN3, OFD1, MKS1

## Localized amyloidosis
Genes: APCS, APP, TTR, APOA1, APOE

## Localized vitiligo
Genes: TNF, MYG1, HLA-DQA1, HLA-DRB1, RBM45

## Locally Advanced Malignant Neoplasm
Genes: EIF3A, ERCC1, DAP, DPYD, SRD5A1, KLK3, TYMS

## Loeys-Dietz Aortic Aneurysm Syndrome
Genes: SMAD3, TGFB3, TGFB2, TGFBR1, TGFBR2

## Long Sleeper Syndrome
Genes: CHRNB2, IL1B, POMC, CHRNA4, HTR7, BHLHE41, SLC6A3

## Long cerebellar peduncles
Genes: AHI1, TMEM216, TMEM67, INPP5E, NPHP1, CSPP1

## Long clavicle
Genes: RNU4ATAC, TBX15, HPGD, SETBP1, CHRNG, TBCE, COL11A1, LBR

## Long hallux
Genes: FIBP, NPR2, PRKAR1A, SMS, GNE, FLI1, SCARF2

## Long upper lip
Genes: TBL1XR1, ARX, TRPS1, B3GALT6, DIS3L2

## Loose stool
Genes: IL1B, TPH2, NHS, STX2, SLC17A5, STX1A

## Loss of gluteal subcutaneous adipose tissue
Genes: LIPE, PLIN1, CIDEC, PPARG, PPP1R3A

## Loss of scalp hair
Genes: ECM1, COL3A1, COL7A1, KRT14, MFN2, SLC39A4, TP63

## Low Grade Endometrial Stromal Sarcoma
Genes: SFRP4, SUZ12, YWHAE, EZHIP, MBTD1, JAZF1

## Low Grade Prostatic Intraepithelial Neoplasia
Genes: GDF15, NPY, ERG, BCL2, SPP1, TSPAN13, EGFR, RMC1

## Low grade myofibroblastic sarcoma
Genes: DES, FN1, SMN1, SMN2, ALK

## Low hanging columella
Genes: CREBBP, CKAP2L, NOG, EP300, MGAT2, THOC6, ZNF148

## Lower limb amyotrophy
Genes: RYR1, KIF1A, FBXO38, TRPV4, CYP7B1, ANO5, FARS2, HYCC1

## Lower limb hypertonia
Genes: FA2H, KDM5C, KDM1A, ATRX, SPG7

## Lown-Ganong-Levine Syndrome
Genes: FCGR3A, FCGR3B, NCAM1, STAT3, B3GAT1, CNTN2, CD28

## Lubs X-linked mental retardation syndrome
Genes: MECP2, CDT1, MSH3, TYRP1, TBPL1, NF1, PLP1

